REST (RE1 silencing transcription factor)
Homo sapiens, ChEA3 tissue library, hematopoietic

Content: genes co-expressed with the factor in samples of this tissue

Co-expressed genes (300):
CCNYL1, YWHAEP5, RPL30P13, PM20D1, ATP5PBP5, NRBF2P4, RP11-82O19.2, RPL6P8, SPDEF, PCDHB11, RP11-147L13.7, ZFAND2B, RP11-380G5.3, TSEN34, ZNF75BP, SOWAHC, HNRNPMP2, RP11-466C23.5, SCN1A, LRRC37B, TMEM97P2, CHRNA7, HNRNPA1L3, OR51B6, RP13-824C8.2,
MISO1, SHQ1, BBS12, UGT1A1, ZBTB8A, RNF170, MOGAT3, RP11-382A20.3, SLC35B4, CCND2, ZNF552, ZNF638, RAC1P5, YWHAQP5, RP11-665E10.5, NSUN6, METTL22, ZNF260, MAB21L3, NECTIN4, DGKE, IFT88, KSR2, ZNF583, GOLIM4,
FLJ42102, RGPD5, MAS1, ANKRD36, SENP1, RB1CC1, SAMD5, ZNF969P, AC009948.7, AC098831.4, MRE11, CCDC180, TTLL10, FAM133B, SECISBP2, SRSF6, NPFFR1, SFXN5, SLC28A2, MTRNR2L8, THNSL1, CCDC27, CCDC144A, FGD5P1, AKAP12,
SLC60A2, CTB-134H23.2, AC092570.3, WDR89, CATSPERQ, CEP126, ALDH8A1, RP11-640N20.1, CTD-2381F24.1, SULT2A1, G6PC1, CREBRF, CCDC38, THUMPD1, ETNK1, FOXI3, POU5F1P5, MIER1, ZNF221, FAR2P3, TTI1, TM4SF1, EPC1, MYO18A, TBC1D8B,
TULP1, SREK1, CDH9, QSER1, SCRN3, ZNF461, LIN7C, DDX10, ZNF555, RP13-685P2.8, SLCO3A1, CFTR, RPS3AP5, CDC73, MTRNR2L12, RUFY2, SLC16A10, TCF23, CCDC18, CRYGS, UBE2G1, SLC7A14, DRAXIN, KIRREL3, CHRNB4,
RP11-347C12.3, XKR4, RPL7P9, ANKRD44, GRK7, RP1-76C18.1, RPL23AP82, ZNF382, ARL17B, AC083899.1, RP11-2I17.1, RP11-216N14.10, CLASP1, SLC35A3, RP11-234A1.1, ZNF696, NPHP3, CCDC162P, PDE12, RAD52, EXO5, SDHDP2, MTRNR2L6, RP11-617J18.1, NRK,
CTC-543D15.1, CAGE1, NOTCH2NLA, PIGR, MTRNR2L1, PTTG2, KAT6A, LRRD1, RP11-244H3.4, LNPEP, SLC25A27, CTDSPL2, ARPC2, AKR1D1, MCOLN3, PTPN4, ZNF75D, RPS3AP26, PCM1, HECTD1, SYP, GGT6, GUSBP3, PRRC2C, DNAJC2,
HTR3B, NPIPB6, MDM4, IRAG1, NUDT19P4, HELZ, ATP6V0E1P4, FSD1, UBTFL6, GS1-115M3.4, RP11-383G10.3, UGT2A1, PCDHGB8P, FBXL8, LCOR, GNPTAB, PLA2G4D, MACROD2, RP11-355O1.7, IPO5P1, ERGIC2, ESF1, SLC47A2, ACBD7, C19orf44,
CIART, ANKDD1A, SH2D3A, AL365202.1, ZBTB37, RO60, RP13-1056D16.2, PPP2R1B, CERKL, LLNLF-187D8.1, TNFSF14, Z97634.3, RP11-101P17.14, POPDC1, SIM2, TRGV9, UGT2B27P, CCDC40, RORA, PRR5, PSMD10P2, PPP3CA, GYG1P3, CTD-2270N23.1, EEF1A1P9,
TNFSF8, MPPED2, ADH4, TTC16, WDR13, CRACR2A, TRMT10B, EFNA4, ZNF678, RPS15AP27, SEC14L6, HAP1, LCTL, GSTT4, NIPAL1, PRB1, ANGEL2, ZNF726, CES4A, CCDC8, WNK4, TOR1AIP2, LASP1NB, SCAI, CTD-2616J11.15,
GPLD1, MT-CYB, DUXAP5, ZNF268, SLC10A1, KCNE1, PROSER1, CA14, CLDN4, RP11-231P20.2, CIBAR1P2, PMS2P6, ZDHHC8BP, CTD-2206N4.4, FOXO1, HTR1D, RP11-229P13.2, PZP, RP3-481A17.1, ZC3H12B, C1orf167, STRA6, RP11-603J24.9, DENND2A, HYAL1,
OFD1, FHIT, SLC29A4, ASGR1, RP11-648O15.1, MATN2, WBP11P1, RPL31P56, RP11-15G8.1, CTD-2165H16.3, TBC1D7, ACOXL, BTNL2, PFN1P2, LY6G5C, CCAR1, SLC60A1, APOC1P1, RP11-125F14.2, OR6K1P, FRMD1, FGFR2, RPS3AP6, KRT15, GLB1L3
